Organism: Homo sapiens
Source: Probes & Drugs

Targets (4):
- CA1 (carbonic anhydrase 1): biochemical pActivity 8.46
- CA12 (carbonic anhydrase 12): biochemical pActivity 8.09
- CA2 (carbonic anhydrase 2): biochemical pActivity 8.03
- CA9 (carbonic anhydrase 9): biochemical pActivity 7.37

Compound: hCAIX-IN-18
